Organism: Homo sapiens
Source: TargetScan Human 7.2
Method: predicted from conserved seed matches in 3' UTRs; 8mer sites are usually the strongest, then 7mer-m8 and 7mer-A1

Predicted targets whose best site is 7mer-a1 (334):
ABCA1, ACTR3, ACVR2B, ADAM10, ADAM12, ADAMTS18, ADGRL1, AFG1L, AGO1, AGPAT5, AKIRIN1, ANK2, ANKRD11, AP5M1, APP, ARF6, ARFGEF1, ARHGAP21, ARHGAP26, ARHGEF12, ARHGEF26, ARID3A, ARK2N, ARL5B, ARL6IP6,
ARMCX2, ATL3, ATOSB, ATP10A, ATP9A, ATXN7, AZI2, B4GALT1, BHLHE22, BICD2, BICRAL, BTG1, C2CD5, CAMK2A, CAMSAP2, CAPZA1, CARM1, CBX8, CCN2, CCNJ, CCNL2, CCSER2, CDH11, CDH2, CDH4,
CDK13, CDKN1C, CDR2L, CEBPG, CELF1, CHD1, CHD5, CHST2, CHSY1, COL11A1, COL22A1, COL5A1, COPS2, COPS7B, CPEB2, CPEB3, CPEB4, CREBBP, CSRNP2, CSTF2, CTDSP2, CTNNBIP1, CYRIB, DAB2, DCAF7,
DCUN1D3, DDR2, DDX17, DDX3X, DDX3Y, DENND5B, DHX40, DNAJA2, DNAJC21, DOCK11, DRAM1, DYRK1A, EAF1, EDRF1, EIF2S1, ELAVL3, ENOX1, ENSG00000273217, EP300, EPAS1, EPG5, EPHA7, ERBB4, ERMP1, ERO1B,
ESR1, ESRRG, ETF1, ETV3, EXT1, EYA3, FAM169A, FAM53C, FBXL20, FBXO28, FIGN, FOXN1, FUT9, GABRA4, GALNT7, GARIN1B, GATA4, GDF11, GINM1, GJA9, GNPNAT1, GPR161, GRIN2B, GRSF1, HAS2,
HINT1, HIPK1, HIPK2, HNRNPUL1, HOMER1, HOOK1, HOXD13, HS2ST1, HS6ST1, HSDL2, ICE1, ICOS, IPO7, IPPK, ITGA6, ITPR1, ITPRID2, KAZN, KCMF1, KCNE4, KCNN3, KCTD18, KCTD20, KDM6A, KIAA0319L,
KIAA1549L, KIF21B, KLF4, KLF7, KLHL15, KMT5A, KMT5C, KPNA3, LARP4B, LHFPL4, LHX1, LIG3, LINGO1, LMAN1, LRCH1, LUZP6, MAP1A, MAP3K2, MAP3K9, MATR3, MCC, MEF2C, MEGF9, MFSD6, MINPP1,
MLEC, MMP14, MNX1, MOB1A, MPRIP, MREG, MSTN, MTARC1, MTPN, MYCBP, MYO5B, MYPOP, NAGPA, NETO1, NHSL1, NIPBL, NKX2-5, NKX3-1, NLK, NOVA1, NRAS, NRG2, NSD2, NUAK2, NUP153,
NWD2, OAF, OCLN, ONECUT3, PAIP2B, PARL, PDE4D, PDE7A, PFDN4, PGM2L1, PGRMC2, PHF20L1, PHF3, PIAS1, PIGO, PIK3C2A, PIK3R3, PLBD2, POU4F1, PPARGC1B, PPP1R15B, PPP2R2B, PPP2R5A, PPP4R1, PPP6C,
PRELP, PRKAG2, PRKG1, PRR5L, PTPN3, PWWP2A, RAB11A, RANBP9, RAP1B, RAPGEF6, RASAL2, RBM12B, RBM47, RFX3, RIMKLA, RNF213, ROCK1, RORA, RWDD4, RYK, SAR1B, SASS6, SBNO1, SCML4, SERP1,
SERTAD4, SESN3, SH3RF1, SHC4, SHISA9, SIRAL1, SLA2, SLC25A20, SLC25A37, SLC26A4, SLC26A9, SLC35A3, SLC35E2A, SLC35E2B, SLC38A1, SLC6A6, SLC71A1, SLC9A2, SLX4IP, SMAP1, SMARCA5, SNX30, SOSTDC1, SOX17, SOX5,
SOX6, SRI, STK4, STMN1, STT3B, STXBP5, SYT2, TAB2, TBL1XR1, TCF12, TCF4, TCF7L2, TENT5C, TFAP2A, TFAP2C, TFAP2E, TMEM135, TMEM248, TMEM260, TMEM64, TMTC3, TNKS2, TP53INP2, TPD52, TPPP,
TRAF3, TRPC6, TRPM6, TRPS1, TSC22D4, TTC28, TUB, TUT4, UBA2, UBE2E2, UBE2QL1, UBE2W, UBE3A, UBXN7, USP49, VDAC1, VPS37B, VSIG10, WIPF2, WWP2, XKR4, YWHAE, ZBTB10, ZBTB20, ZBTB7C,
ZC3H7B, ZCCHC2, ZEB2, ZFC3H1, ZFP36L2, ZKSCAN1, ZNF385B, ZNRF3, ZSWIM5

Predicted targets whose best site is 7mer-m8 (199):
ABI2, ACADSB, ADAT1, AGPAT3, AL590483.1, ALX4, AMOT, ANKIB1, ARID2, ASCC3, ATPAF1, BBX, BHLHE40, BRWD1, BRWD3, BTLA, C15orf61, C2CD2L, CACNA2D1, CAPZB, CASTOR2, CCDC171, CDC73, CDK2AP1, CDK5R1,
CELF2, CEP41, CHST3, CISD3, CKS2, COL9A1, CORO1C, COX5A, CREBL2, CREBRF, DCBLD2, DCUN1D1, DDHD1, DDX52, DERL2, DIDO1, DMD, DMXL1, DNAH10OS, EDEM3, EHD1, EIF3A, EIF4E, EIF4G2, EIF5,
ELAVL2, ENC1, ENPEP, ERLIN1, ESCO1, ESRP1, ESS2, FANCA, FHIP1A, FNIP1, FOSL2, FOXP2, GFI1, GMNC, GPC4, GPR146, GPSM2, GTPBP8, HAO1, HECTD4, HMGA2, HTR2A, HTR2C, IGF1, INSYN2B,
INTU, IPMK, JAKMIP2, JARID2, KCNH7, KLF10, KLHL24, KLHL28, KMT2C, LARP4, LCOR, LIF, LIMS1, LIN28B, LOC100288208, LPAR3, LSM12, LTBP1, MAN2A1, MAP1B, MAP3K1, MAP9, MCL1, METAP1, MEX3B,
MFAP3L, MIB1, MIMS1, MITF, MRTFB, MSANTD1, NAV1, NDFIP2, NEK6, NEXMIF, NKRF, NLGN1, NSUN3, NUP210, NUS1, OSTM1, P2RY1, PDE3B, PDE4B, PDIK1L, PHAF1, PHTF2, PIGU, PIK3CB, PLCL1,
PLCXD3, PNRC1, PPP3R1, PTBP3, PTP4A1, PTPN4, PURA, PXYLP1, RAB11FIP1, RAB3IP, RANBP10, RAP1A, RBM23, RBMS1, RCN1, RCSD1, REEP4, RLF, RP2, RPRD2, RPS6KA2, RTN1, SACS, SALL1, SAMD12,
SAP30, SCN5A, SH3D19, SLC10A4, SLC16A10, SLC16A6, SLC17A6, SLC6A15, SLCO5A1, SLX1A, SRSF11, ST18, ST3GAL6, STRBP, STX7, SYNCRIP, TET1, TIAL1, TMEM200B, TMEM33, TP53INP1, TRIM71, TRPV3, TSPYL4, TXNL1,
UBE2D1, UBE2K, UBN2, UBR4, UBTD2, USP27X, USP3, USP37, VAMP1, VLDLR, WAPL, WEE1, WNK3, XPR1, YIPF4, ZBTB38, ZCCHC24, ZDHHC7, ZFHX3, ZFX, ZNF217, ZNF516, ZNF697, ZPR1

Predicted targets whose best site is 8mer (512):
LLPH, GPR52, DCDC2, RNF141, DOCK4, MTDH, TENT2, VGLL4, REST, ZBTB16, SSPN, THAP1, PAWR, COL10A1, NAMPT, HS3ST3A1, LIFR, SENP5, G3BP2, PPP1R3D, KCNS2, GBP3, ARPP19, SHTN1, BFAR,
EPHA5, FBXW2, TMC7, UGGT1, SLC45A4, CHFR, BLOC1S2, CEP350, ZBTB37, LARP1, ZNF451, ZNF652, ARL4C, SLC38A9, RCOR1, LMBRD2, ARB2A, FA2H, PTPRD, SLC4A4, CCDC6, TSLIG3A, STYX, E2F7, NTN4,
PFKFB2, INHBA, INTS2, PTGS2, DFFB, UBE4B, TSC22D2, DCLK1, CIPC, IGSF10, MAEA, CCDC28A, MED12L, SYT10, GRAP2, BAZ2B, RHOU, SRGAP1, TAF9B, MYO9A, DLG5, MTX2, DGKH, CTNND2, PDHB,
ZNF608, PLXNA2, TMEM178B, TBC1D13, MIER3, SFT2D3, PLEKHH1, TNRC6B, RAP2C, MINDY2, GOLGA3, GMEB1, BMP2K, KYAT3, RFX7, ZNF662, GREB1, LMLN, KCNK1, HGF, TMPPE, TSPAN5, FUBP1, GRHL3, CDC6,
ANKRD52, RTF1, UBR1, PCDH18, ATF2, ITGA5, NSD3, ZNF275, VANGL2, SRP19, PTEN, SERBP1, HAS3, SLC24A4, GRAMD1C, GRIN2A, PEX13, FBXO11, MAP2, FLVCR1, ACER3, EPC2, KLHL42, HMBOX1, KIAA2013,
CREBZF, ADAMTS19, HOXA5, ULK2, RNF6, MTFMT, PLOD2, TAB3, ACVR1C, CEMIP2, MED13L, CREB1, DNAJC24, ZRSR2P1, SAMD8, COL19A1, RBM24, RAB31, TANC2, ZNF710, GMFB, ADM, MAB21L1, NXPE3, TM4SF18,
TASOR, CELSR1, PMAIP1, NABP1, RFK, NFE2L3, RBM20, RIPPLY3, SOCS6, MYLK3, MARK1, TWF1, FAXC, GSK3B, PAX5, ZNF469, SKP2, NOP9, OTUD1, MAPK6, EVX2, STOX2, YTHDF3, PGR, USP15,
RBM46, TMEM184B, SOCS7, CILP, TIMCC, LSM11, PHF6, STRADB, PLEKHG1, EPC1, SLC22A23, MXI1, TRIB2, PHLDB2, ANKS1B, MNAT1, FBXO42, ZDHHC18, HMGA1, CPM, THAP2, TBC1D4, SLC25A16, SEMA6D, ART3,
EIF4E3, SNTG1, TTC13, MAT2A, KPNA2, UBR3, LNX2, DUSP5, RASSF3, C4orf54, TMEM86A, TNRC6A, TTPAL, GAD2, PIM1, MKNK2, COL1A2, HOXC9, HSPA13, FAM199X, ZNF106, HSPA8, AKAP7, APC, TMEM68,
CDK6, ZNF410, VPS33A, NUP50, STK39, FRAT2, USP53, TSLIG3B, TNPO1, GPR12, CD38, MEMO1, CEP57L1, KPNA6, HELZ, CCDC50, PITPNC1, DNAJB5, GNA13, GTF3C2, MAN1A2, KCTD16, HPGD, BMAL2, HOXD4,
MDN1, COMMD8, CAMSAP1, PTCHD1, PAG1, USP9X, ACBD5, PSD3, EZH2, NIPA1, TLCD4, LETM1, CASZ1, GSR, CTTNBP2NL, DMRT3, MARCHF11, ZNF148, PAK1, G2E3, ZDHHC6, UCK2, GPALPP1, NCEH1, EPS15,
B4GALT4, RELCH, MFAP3, SLC35G1, NID1, STBD1, NACC2, OTUD4, NRIP1, JAG1, ASPN, ST6GAL2, EPHA2, ATP11C, SH3PXD2A, RPS6KA6, TBC1D12, ZFHX4, CSNK1G1, UBE2G1, MFHAS1, PDHX, PAK2, CDH20, ZIC5,
HEPHL1, HOXA10-HOXA9, ZBTB18, SSX2IP, GMDS, CLASP2, KLHL18, SLC12A2, RCN2, OSBPL2, CACNB4, PDCD10, SLC1A1, BAK1, ABHD5, TGIF2-RAB5IF, YPEL1, PIM3, RAB5IF, ANKS1A, C1GALT1, SLC2A14, TEX26, UGT8, BCAT1,
CARMIL1, ZSWIM6, SOCS5, KCNJ2, AURKA, CMTM4, TBC1D30, RGS4, ABCB11, THSD7A, ADAM9, ABL2, GRB10, ACSL3, KCNQ4, KPNA5, MRAS, A1CF, RB1, NCOA4, PATZ1, PLCB1, MICAL3, DAPK1, SLC33A1,
TET2, FBXL19, APOOL, HSPA4L, SLC30A7, HECTD3, CXADR, PPM1H, DEPDC1, GREB1L, ADAM19, ITPRIP, HAPLN1, TOB1, CHORDC1, CNR1, ARMH4, UBE2J1, MSMO1, SFXN1, SLC2A13, NEK10, TRPC3, ANKRD63, GPSM1,
ITGB8, METAP2, CPED1, PPP3CB, RASGEF1A, MLLT3, ATAD2B, ANKRD34C, ETNK1, PRKAA2, SLC2A3, CCAR2, LNPEP, GAB3, GTF2A1, SRCAP, AMMECR1, POM121C, ERC2, RPGR, PJA2, CPPED1, ZNF462, MTM1, BLTP3B,
PON1, CCNJL, LOXL2, KBTBD8, DLG4, FGD1, ADAM23, PRKCQ, ATP1A2, PRKCD, ACAP2, RCBTB1, ULK1, TMEM106B, CCND2, DCBLD1, BTBD7, ZNF598, CHAF1A, SMAD1, SLC19A2, SIRAL2, ITPRIPL1, SLC38A2, DST,
ZKSCAN8, POLR3G, BCR, RGS17, EP400, USF3, MMP16, TMCC1, MAP7, PALM3, TNRC6C, STAC2, PAN3, RSPRY1, CTH, ARPC3, TET3, WNT5A, RESF1, PALS2, VPS4A, ZDHHC20, PCNX1, CHIC1, SPOCK2,
FAF1, GAN, TBC1D15, SNN, LEF1, NAP1L5, LPP, ST8SIA4, CD200, ALDH5A1, PYGO1, PFKFB3, NCAM2, ADAM17, FAM8A1, CDK8, SULF1, NIPAL2, FRMD4B, LRRC2, NUDT11, USP25, PHAX, TAOK1, OSBPL11,
THRAP3, REEP3, BOD1, INHBB, CPSF2, HOXA9, NAA15, ABHD2, WNK1, TAF13, RHOQ, UBE2H, NEMP1, TRERF1, DEPDC1B, BOD1L2, NAB1, NATD1, CACNA1C, BCL7B, ATP5F1A, PTPN13, FOXJ3, GALNT10, DNMT3A,
ABCC4, SCAMP1, SLC7A11, PELI2, CHAC1, BID, RAB21, NHS, SMS, PHF21A, SHH, RDH14

microRNA family: miR-26-5p
